Organism: Homo sapiens
Source: HGNC gene groups

Members (4):
RNU1-1, SNRNP70, SNRPA, SNRPC

Further genes annotated to more specific terms (8):
SNRPB, SNRPD1, SNRPD2, SNRPD3, SNRPE, SNRPF, SNRPG, SNRPN

Gene group: U1 small nuclear ribonucleoprotein
The U1 snRNP complex is involved in pre-mRNA splicing events, playing an integral part in splice-site selection and spliceosome assembly. U1 snRNP may also regulate transcript length and the directionality of transcription via competition with components of the polyadenylation machinery. References: PMID:25263988, PMID:25784052.
Identifier: HGNC group 1499
Parent terms: subgroup of Spliceosomal A complex; subgroup of Spliceosomal B complex; subgroup of Spliceosomal E complex
Child terms with annotated genes: Sm spliceosomal proteins (SNRP) (8)
